SLC12A7
Homo sapiens, miEAA, NPInter mature

microRNAs (32):
hsa-miR-1236-3p hsa-miR-130a-3p hsa-miR-130b-3p hsa-miR-132-3p hsa-miR-15b-5p hsa-miR-16-1-3p hsa-miR-195-3p hsa-miR-19a-3p hsa-miR-19b-1-5p hsa-miR-28-3p hsa-miR-301a-3p hsa-miR-301b-3p hsa-miR-3132 hsa-miR-3139 hsa-miR-3147 hsa-miR-3194-5p hsa-miR-3666 hsa-miR-424-5p hsa-miR-4295 hsa-miR-454-3p hsa-miR-497-3p hsa-miR-503-3p hsa-miR-518a-3p hsa-miR-519a-3p hsa-miR-519b-3p
hsa-miR-519c-3p hsa-miR-520g-3p hsa-miR-520h hsa-miR-527 hsa-miR-596 hsa-miR-665 hsa-miR-708-3p
